# presynaptic active zone assembly

Organism: Xenopus tropicalis
Source: Gene Ontology annotations
Aspect: biological process
Evidence codes: IBA biological aspect of ancestor

The aggregation, arrangement and bonding together of a set of components to form a presynaptic active zone. The presynaptic active zone is a specialized region of the plasma membrane and cell cortex of a presynaptic neuron; encompasses a region of the plasma membrane where synaptic vesicles dock and fuse, and a specialized cortical cytoskeletal matrix.

Genes annotated directly (3):
- bsn (bassoon presynaptic cytomatrix protein): involved in, IBA
- pcdh17 (protocadherin 17): involved in, IBA
- pclo (piccolo presynaptic cytomatrix protein): involved in, IBA

Identifier: GO:1904071
Synonyms: pre-synaptic active zone assembly; pre-synaptic active zone formation; presynaptic active zone formation
Parent terms: is a cellular component assembly; is a presynaptic active zone organization; part of presynapse assembly
